Gene list: Human papillomavirus 149 E6 (gene: E6)
Species: Homo sapiens
Database: Enrichr library Virus-Host PPI P-HIPSTer 2020
Set type: human proteins that interact, or are predicted to interact, with a virus or viral protein
Resource: http://phipster.org/

Genes (9):
ATM, BAG3, GRB2, RB1, RBL1, RBL2, SRC, STAT1, STAT3
